hemochromatosis
Danio rerio, Alliance of Genome Resources disease annotations

A metal metabolism disorder characterized by the accumulation of iron in various organs of the body.

Identifier: DOID:2352
Synonyms: bronzed cirrhosis; bronze diabetes; Familial Hemochromatoses; Familial Hemochromatosis; Genetic Hemochromatoses; Genetic Hemochromatosis
Parent terms: is a metal metabolism disorder; is a Iron Overload
Child terms with annotated genes: hemochromatosis type 4 (1); hemochromatosis type 1 (10); hemochromatosis type 3 (1); hemochromatosis type 5 (2); hemochromatosis type 2 (2)
Evidence codes: IEA electronic annotation

Associated genes (19):
- alad (aminolevulinate dehydratase): implicated via orthology, IEA based on Alad (Rno)
- alas2 (5'-aminolevulinate synthase 2): implicated via orthology, IEA based on ALAS2 (Hsa)
- b2m (beta-2-microglobulin): implicated via orthology, IEA based on B2m (Mmu)
- hamp (hepcidin antimicrobial peptide): implicated via orthology, IEA based on HAMP (Hsa)
- hjv (hemojuvelin BMP co-receptor): implicated via orthology, IEA based on HJV (Hsa)
- hmox1a (heme oxygenase 1a): implicated via orthology, IEA based on Hmox1 (Mmu)
- hmox1b (heme oxygenase 1b): implicated via orthology, IEA based on Hmox1 (Mmu)
- mhc1uba (major histocompatibility complex class I UBA): implicated via orthology, IEA based on HFE (Hsa)
- mhc1uma (major histocompatibility complex class I UMA): implicated via orthology, IEA based on HFE (Hsa)
- mhc1zba (major histocompatibility complex class I ZBA): implicated via orthology, IEA based on HFE (Hsa)
- mhc1zca (major histocompatibility complex class I ZCA): implicated via orthology, IEA based on HFE (Hsa)
- mhc1zda (major histocompatibility complex class I ZDA): implicated via orthology, IEA based on HFE (Hsa)
- mhc1zea (major histocompatibility complex class I ZEA): implicated via orthology, IEA based on HFE (Hsa)
- mhc1zfa (major histocompatibility complex class I ZFA): implicated via orthology, IEA based on HFE (Hsa)
- mhc1zja (major histocompatibility complex class I ZJA): implicated via orthology, IEA based on HFE (Hsa)
- tfr2 (transferrin receptor 2): implicated via orthology, IEA based on TFR2 (Hsa)
- tnfa (tumor necrosis factor a (TNF superfamily, member 2)): implicated via orthology, IEA based on TNF (Hsa)
- tnfb (tumor necrosis factor b (TNF superfamily, member 2)): implicated via orthology, IEA based on TNF (Hsa)
- zmp:0000001138 (zmp:0000001138): implicated via orthology, IEA based on B2m (Mmu)

Further genes annotated to more specific terms (5):
- bmp2a (bone morphogenetic protein 2a)
- bmp2b (bone morphogenetic protein 2b)
- fth1a (ferritin heavy chain 1a)
- fth1b (ferritin heavy chain 1b)
- slc40a1 (solute carrier family 40 member 1)
